Relations of Homo sapiens TOMM34 in curated interaction databases, through Pathway Commons

TOMM34 interacts with ACD (IntAct/BioGRID) [PMID 21044950]; ACTB (BioGRID) [PMID 33961781]; ACVR1 (HPRD) [PMID 15761153]; AHR (BioGRID) [PMID 33961781]; AHSA1 (IntAct/BioGRID) [PMID 25036637]; AKIRIN2 (IntAct/BioGRID) [PMID 28514442, 33961781]; ATF1 (BioGRID) [PMID 26344197]; ATOSB (IntAct/BioGRID) [PMID 30021884]; ATP5PB (BioGRID) [PMID 33961781]; ATP6V1C2 (BioGRID) [PMID 33961781]; ATP6V1D (BioGRID/HPRD) [PMID 11913976]; B3GNT2 (BioGRID) [PMID 33961781]; BBS1 (BioGRID) [PMID 33961781]; BRD4 (BioGRID) [PMID 32416067]; CABCOCO1 (BioGRID) [PMID 33961781]; CCDC82 (IntAct/BioGRID) [PMID 28514442, 33961781]; CDC37 (IntAct/BioGRID) [PMID 25036637]; CDC37L1 (IntAct/BioGRID) [PMID 25036637]; CENPM (BioGRID) [PMID 33961781]; CHORDC1 (IntAct/BioGRID) [PMID 25036637]; COL10A1 (IntAct/BioGRID) [PMID 28514442, 33961781]; DMAP1 (BioGRID/HPRD) [PMID 11913976]; DNAJB1 (BioGRID) [PMID 33961781]; DNAJC7 (BioGRID) [PMID 26344197]; DYRK1A (BioGRID) [PMID 31024071].
TOMM34 interacts with EPM2A (BioGRID) [PMID 28675297]; EPS8L1 (BioGRID) [PMID 35831314]; FAM24B (BioGRID) [PMID 33961781]; FN1 (BioGRID) [PMID 19738201]; FOXA1 (BioGRID) [PMID 30572598]; FUOM (IntAct/BioGRID) [PMID 28514442, 33961781]; FUS (BioGRID) [PMID 26344197]; G3BP1 (BioGRID) [PMID 26777405]; GGA1 (BioGRID) [PMID 35831314]; GGH (BioGRID) [PMID 33961781]; GPR21 (IntAct/BioGRID) [PMID 28514442, 33961781]; GTF2E2 (IntAct/BioGRID) [PMID 28514442, 33961781]; GTF2H1 (BioGRID) [PMID 33961781]; HECW2 (BioGRID) [PMID 24163370]; HLA-A (IntAct) [PMID 34591642]; HNRNPD (BioGRID) [PMID 26344197]; HSP90AA1 (IntAct/BioGRID/HPRD) [PMID 9660753, 19875381, 21360678]; HSP90AB1 (IntAct/BioGRID) [PMID 25036637]; HSP90AB2P (BioGRID) [PMID 22863883]; HSPA1A (BioGRID) [PMID 32687490]; HSPA1B (BioGRID) [PMID 32687490]; HSPA1L (BioGRID) [PMID 33957083]; HSPA7 (BioGRID) [PMID 32687490]; IKBKE (IntAct) [PMID 17353931]; ITGA4 (BioGRID) [PMID 22623428].
TOMM34 interacts with KBTBD4 (BioGRID) [PMID 33417871]; LCK (BioGRID) [PMID 34079125]; MAPK6 (BioGRID) [PMID 26972000]; MCM7 (BioGRID) [PMID 22863883]; MED17 (BioGRID) [PMID 33961781]; MEIS2 (BioGRID) [PMID 33961781]; MEPE (IntAct/BioGRID) [PMID 28514442, 33961781]; MND1 (BioGRID) [PMID 33961781]; MOV10 (BioGRID) [PMID 22658674]; MRPL38 (BioGRID) [PMID 33961781]; MRPS18C (BioGRID) [PMID 33961781]; NARS1 (BioGRID) [PMID 35831314]; NPAS1 (BioGRID) [PMID 33961781]; NTNG1 (BioGRID) [PMID 33961781]; NXF1 (BioGRID) [PMID 22658674]; OSGEP (BioGRID) [PMID 33961781]; PEA15 (BioGRID) [PMID 33961781]; PHKA2 (BioGRID) [PMID 33961781]; PLAGL2 (BioGRID) [PMID 33961781]; PLD2 (BioGRID) [PMID 35007762]; POLR3K (BioGRID) [PMID 33961781]; POT1 (IntAct/BioGRID) [PMID 21044950]; PRKAA1 (BioGRID/HPRD) [PMID 11913976]; PTPRF (BioGRID) [PMID 35831314]; RAB11FIP3 (HPRD) [PMID 11913976].
TOMM34 interacts with RBM33 (BioGRID) [PMID 22939629]; RECQL (BioGRID) [PMID 35831314]; RECQL4 (BioGRID) [PMID 29229926]; RPL35A (BioGRID) [PMID 33961781]; RPN2 (BioGRID) [PMID 36168628]; SAR1B (BioGRID) [PMID 35844135]; SERBP1 (BioGRID) [PMID 33961781]; SH3BGRL (IntAct/BioGRID) [PMID 31980649]; SLC16A11 (IntAct/BioGRID) [PMID 28514442]; SMAD1 (HPRD) [PMID 15761153]; SMAD4 (HPRD) [PMID 15761153]; SMURF1 (HPRD) [PMID 15761153]; SNRNP27 (IntAct/BioGRID) [PMID 28514442, 33961781]; TAGAP (BioGRID) [PMID 33961781]; TARS1 (BioGRID) [PMID 26344197]; TERF1 (IntAct/BioGRID) [PMID 21044950]; TIMMDC1 (BioGRID) [PMID 33961781]; TINF2 (IntAct/BioGRID) [PMID 21044950]; TMEM51 (BioGRID) [PMID 33961781]; TOMM70 (IntAct) [PMID 36217030]; TRIM16 (BioGRID) [PMID 22863883]; TRIM25 (BioGRID) [PMID 29117863]; TRIM28 (BioGRID) [PMID 29955894]; TRIM67 (BioGRID) [PMID 36215168]; UBE2O (BioGRID) [PMID 36273042].
TOMM34 interacts with UNC45A (BioGRID) [PMID 33961781]; USP47 (IntAct/BioGRID) [PMID 28514442, 33961781]; VCAM1 (IntAct/BioGRID) [PMID 19738201, 22623428]; VCP (BioGRID/HPRD) [PMID 11913976]; WDR12 (BioGRID) [PMID 22939629]; WDR5 (BioGRID) [PMID 33022573]; YIPF2 (BioGRID) [PMID 33961781]; ZBTB2 (BioGRID) [PMID 33961781]; ZFAND5 (BioGRID) [PMID 22939629]; ZIM2 (BioGRID) [PMID 33961781]; ZNF490 (IntAct/BioGRID) [PMID 28514442]; ZRANB1 (BioGRID) [PMID 35944360]; ZYX (BioGRID) [PMID 22939629].